Organism: Caenorhabditis elegans
Source: WormBase phenotype annotations

Genes whose perturbation gives this phenotype (18):
- dyf-7 (Protein dyf-7): (allele) WBPaper00033050
- cam-1 (Tyrosine-protein kinase receptor cam-1): (allele) WBPaper00037046
- glit-1 (Neuroligin-like protein glit-1): (allele) WBPaper00045410
- R13H8.3 (ncRNA): (allele) WBPaper00038449
- R13H8.5 (ncRNA): (allele) WBPaper00038449
- daf-18 (Phosphatidylinositol 3,4,5-trisphosphate 3-phosphatase and dual-specificity protein phosphatase daf-18): (allele) WBPaper00040402
- mnm-7: (allele) WB:WBVar01473953; (allele) WB:WBVar01473954
- mec-1 (BPTI/Kunitz inhibitor domain-containing protein;CRE-MEC-1 protein;Papilin): (allele) WBPaper00038449
- swip-10 (Metallo-beta-lactamase domain-containing protein 1): (allele) WBPaper00053894
- hsf-1 (Heat shock transcription factor hsf-1): (allele) WBPaper00038449
- ttx-7 (Inositol monophosphatase ttx-7): (allele) WBPaper00028886
- dnj-14 (J domain-containing protein): (allele) WBPaper00045410
- daf-16 (Forkhead box protein O): (allele) WBPaper00038449
- dex-1 (Dendrite extension defective protein 1): (allele) WBPaper00033050
- daf-2 (Insulin-like receptor subunit beta;Protein kinase domain-containing protein;receptor protein-tyrosine kinase): (allele) WBPaper00038449
- DL2.1 (ncRNA): (allele) WBPaper00045410
- R13H8.6: (allele) WBPaper00038449
- DL2.2 (ncRNA): (allele) WBPaper00045410

Further genes annotated to more specific terms (244):
acp-2, adn-1, anc-1, anr-29, arf-5, asd-2, atat-2, B0041.5, B0041.8, bar-1, btb-4, bub-1, C01G10.20, C01G10.21, C03E10.3, C09D4.1, C13A2.7, C17F3.1, C25D7.19, C37A5.11, C38C10.3, C48E7.7, capg-1, cdk-8, ced-1,
ced-10, ceh-13, ceh-99, cepr-104.1, cfz-2, chdp-1, chtb-1, cic-1, ckr-1, cle-1, cnd-1, col-120, col-159, col-160, coq-1, cpn-1, cua-1, cup-2, cwn-2, D2007.2, delm-2, dhs-9, dig-1, dma-1, dpy-22,
dpy-27, dpy-5, dsbn-1, E04F6.9, eak-6, eat-3, egl-19, egl-2, egl-44, egl-45, egl-46, eif-3.H, elpc-1, elpc-3, epg-8, F07H5.7, F26B1.8, F26E4.5, F34H10.1, F35F10.1, F44E2.4, F47B3.1, F47B3.6, F47G4.14, F54D8.6,
F54H12.2, fbxb-93, fsn-1, fzo-1, gcy-22, gei-1, gex-3, glo-1, glo-4, golg-4, grl-22, gsk-3, ham-3, hlh-8, hmg-3, hmr-1, hpo-30, hse-5, hst-2, hst-3.2, hst-6, hum-5, hum-7, ina-1, irg-2,
K06A4.15, K07E12.10, kal-1, klu-2, lbp-5, lem-3, let-355, let-49, let-526, lin-39, lin-5, lin-59, lpd-3, lrk-1, mab-20, madd-2, mdt-10, mdt-15, mdt-18, mdt-21, mdt-8, mec-12, mec-15, mec-17, mec-7,
mig-2, mnm-6, mod-5, mop-25.3, nas-5, nmy-2, pag-1, pals-27, pcp-2, pde-6, pef-1, pha-2, phaf-1, ppm-1.A, ppm-2, pqn-20, pry-1, pst-1, ptp-3, rack-1, rae-1, rax-4, rga-8, rhgf-1, rnp-6,
rpl-17, rpm-1, rpom-1, sax-3, sax-7, sdn-1, sek-1, set-25, slc-25A42, slt-1, smd-1, spo-11, spon-1, srf-4, srf-8, srf-9, strd-1, sur-2, syd-1, syd-2, syd-9, syg-1, syx-16, T04C9.2, T08B2.12,
T15D6.9, T16G1.5, T24D1.3, T24F1.4, T24F1.7, T28A8.3, tba-1, tbx-9, ten-1, tkr-1, trpp-8, uev-3, unc-10, unc-101, unc-104, unc-112, unc-115, unc-116, unc-119, unc-129, unc-13, unc-130, unc-14, unc-2, unc-23,
unc-25, unc-33, unc-34, unc-40, unc-43, unc-44, unc-5, unc-50, unc-51, unc-52, unc-6, unc-61, unc-62, unc-64, unc-68, unc-69, unc-70, unc-71, unc-73, unc-75, unc-76, unc-95, vab-1, W03A5.1, W03D8.8,
wdfy-3, wwp-1, Y105E8B.9, Y106G6A.4, Y106G6H.8, Y34D9A.3, Y37H9A.1, Y48G1C.8, Y55D5A.1, Y56A3A.2, Y62F5A.11, Y62F5A.12, ZC262.7, ZC443.2, ZC581.9, zfr-1, ZK1290.10, ZK1290.14, ZK973.8

Phenotype: neurite morphology variant
Animals display variations in the structure, organization of components, or spatial pattern of any projection stemming from a neuronal cell, compared to that observed in control animals.
Identifier: WBPhenotype:0001398
Parent terms: is a neuron morphology variant; is a cell component morphology variant
Child terms with annotated genes: axon morphology variant (221); dendrite morphology variant (30)
